Relations of Homo sapiens MINDY4 in curated interaction databases, through Pathway Commons

MINDY4 interacts with AGMAT (IntAct/BioGRID) [PMID 27173435]; ANAPC1 (BioGRID) [PMID 29795372]; ANAPC7 (BioGRID) [PMID 29795372]; BAG2 (BioGRID) [PMID 29795372]; BICD1 (BioGRID) [PMID 28718761]; CCT2 (BioGRID) [PMID 29795372]; CCT8 (BioGRID) [PMID 29795372]; CTR9 (BioGRID) [PMID 29795372]; DDX39A (BioGRID) [PMID 32393512]; DHRS2 (BioGRID) [PMID 29795372]; DSP (BioGRID) [PMID 29795372]; EEF1G (BioGRID) [PMID 29795372]; EIF3A (BioGRID) [PMID 29795372]; EIF3B (BioGRID) [PMID 29795372]; EIF3E (BioGRID) [PMID 29795372]; EIF3H (BioGRID) [PMID 29795372]; ELP1 (BioGRID) [PMID 29795372]; GTF3C1 (BioGRID) [PMID 29795372]; HNRNPF (BioGRID) [PMID 29795372]; HSPA9 (BioGRID) [PMID 29795372]; IFT172 (BioGRID) [PMID 29795372]; IFT57 (BioGRID) [PMID 29795372]; KIF11 (BioGRID) [PMID 29795372]; KIF7 (BioGRID) [PMID 29795372]; KRT1 (BioGRID) [PMID 29795372].
MINDY4 interacts with KRT10 (BioGRID) [PMID 29795372]; KRT13 (BioGRID) [PMID 29795372]; KRT15 (BioGRID) [PMID 29795372]; KRT2 (BioGRID) [PMID 29795372]; KRT3 (BioGRID) [PMID 29795372]; KRT6A (BioGRID) [PMID 29795372]; KRT9 (BioGRID) [PMID 29795372]; LRPPRC (BioGRID) [PMID 29795372]; NFKBIL1 (IntAct/BioGRID) [PMID 27173435]; NPM1 (BioGRID) [PMID 29795372]; PCM1 (BioGRID) [PMID 29795372]; PJA2 (BioGRID) [PMID 29795372]; POLR2B (BioGRID) [PMID 29795372]; PPIB (BioGRID) [PMID 29795372]; PPP2R1A (BioGRID) [PMID 29795372]; PPP6C (BioGRID) [PMID 29795372]; PRPF19 (BioGRID) [PMID 29795372]; PRPF8 (BioGRID) [PMID 29795372]; RAD50 (BioGRID) [PMID 29795372]; RARA (BioGRID) [PMID 29795372]; RET (BioGRID) [PMID 29795372]; RHOT2 (BioGRID) [PMID 32877691]; RPL10 (BioGRID) [PMID 29795372]; RPL13A (BioGRID) [PMID 29795372]; RPL14 (BioGRID) [PMID 29795372].
MINDY4 interacts with RPL21 (BioGRID) [PMID 29795372]; RPL22 (BioGRID) [PMID 29795372]; RPL4 (BioGRID) [PMID 29795372]; RPLP2 (BioGRID) [PMID 29795372]; RPS6 (BioGRID) [PMID 29795372]; RUVBL2 (BioGRID) [PMID 29795372]; SERBP1 (BioGRID) [PMID 29795372]; SF3B1 (BioGRID) [PMID 29795372]; SF3B4 (BioGRID) [PMID 29795372]; SNRPA1 (BioGRID) [PMID 29795372]; SRRM2 (BioGRID) [PMID 29795372]; SSBP1 (BioGRID) [PMID 29795372]; TCOF1 (BioGRID) [PMID 29795372]; TIMM50 (BioGRID) [PMID 29795372]; TOP2A (BioGRID) [PMID 29795372]; TP53 (BioGRID) [PMID 29795372]; TRIM21 (BioGRID) [PMID 29795372]; TRIM56 (IntAct/BioGRID) [PMID 27173435]; TUBB6 (BioGRID) [PMID 29795372]; UBC (BioGRID) [PMID 29576527]; UBR5 (BioGRID) [PMID 29795372]; USP7 (BioGRID) [PMID 29795372]; USP9X (BioGRID) [PMID 29795372].